Gene list: cellular response to interleukin-9
Species: Homo sapiens
Database: Harmonizome dataset GO Biological Process Annotations 2025
Link: http://amigo.geneontology.org/amigo/term/GO:0071355
Set type: biological process
Association: gene-biological process associations from curated gene annotations
Measurement: association by literature curation

Genes (8):
IL2RG, IL9, IL9R, JAK1, JAK3, STAT1, STAT3, STAT5A
